Disease: Craniosynostosis
Species: Homo sapiens
Database: DisGeNET, curated associations
UMLS: C0010278
Class: Disease or Syndrome

Associated genes (20):
- FGFR1 (fibroblast growth factor receptor 1): score 0.70; CTD, GENOMICS_ENGLAND; 1 papers
- FGFR2 (fibroblast growth factor receptor 2): score 0.70; CTD, GENOMICS_ENGLAND; 4 papers
- MSX2 (msh homeobox 2): score 0.60; GENOMICS_ENGLAND; 1 papers
- NELL1 (neural EGFL like 1): score 0.56; CTD; 1 papers
- TWIST1 (twist family bHLH transcription factor 1): score 0.50; CTD; 1 papers
- EFNB1 (ephrin B1): score 0.46; CTD; 1 papers
- TCF12 (transcription factor 12): score 0.46; CTD; 1 papers
- ERF (ETS2 repressor factor): score 0.44; CTD; 1 papers
- SMAD6 (SMAD family member 6): score 0.44; CTD; 0 papers
- ZIC1 (Zic family zinc finger 1): score 0.43; CTD; 0 papers
- ALX4 (ALX homeobox 4): score 0.42; CTD; 0 papers
- WDR35 (WD repeat domain 35): score 0.41; CTD; 1 papers
- IFT122 (intraflagellar transport 122): score 0.40; CTD; 1 papers
- ZNF462 (zinc finger protein 462): score 0.40; GENOMICS_ENGLAND; 1 papers
- RUNX2 (RUNX family transcription factor 2): score 0.37; GENOMICS_ENGLAND; 1 papers
- BMP2 (bone morphogenetic protein 2): score 0.34; CTD; 1 papers
- BBS9 (Bardet-Biedl syndrome 9): score 0.33; CTD; 1 papers
- EZH2 (enhancer of zeste 2 polycomb repressive complex 2 subunit): score 0.30; CTD; 1 papers
- MN1 (MN1 proto-oncogene, transcriptional regulator): score 0.30; GENOMICS_ENGLAND; 1 papers
- FREM1 (FRAS1 related extracellular matrix 1): score 0.30; CTD; 0 papers
